Organism: Homo sapiens
Source: Rat Genome Database disease ontology annotations
Evidence codes: EXP inferred from experiment; IAGP association of genotype and phenotype

Genes annotated directly (1):
- TBXAS1 (thromboxane A synthase 1): EXP from CTD PMID:18264100; IAGP from ClinVar; IAGP from OMIM; 3 more

Disease: Ghosal hematodiaphyseal syndrome
A syndrome characterized by increased bone density with predominant diaphyseal involvement and aregenerative corticosteroid-sensitive anemia that has material basis in homozygous or compound heterozygous mutation in TBXAS1 on chromosome 7q34.
Identifier: DOID:0112251
Synonyms: diaphyseal dysplasia-anemia syndrome; GHDD; Ghosal Hematodiaphyseal Dysplasia; Ghosal Syndrome; TBXAS1-RELATED CONDITION
Parent terms: is a autosomal recessive disease; is a syndrome; is a osteochondrodysplasia; is a Refractory Anemia
